abnormal rectum morphology
Mus musculus, Mouse Genome Informatics, Mammalian Phenotype annotations of single-gene genotypes

any structural anomaly of the terminal portion of the intestinal tube adjacent to the anus

Identifier: MP:0000492
Parent terms: is a abnormal large intestine morphology
Child terms with annotated genes: rectal prolapse (30); rectovaginal fistula (1); absent rectum (3); rectal atresia (2); rectourethral fistula (1)

Genes whose perturbation gives this phenotype (17):
- Hoxa13 (homeobox A13): Hoxa13<tm1.1Mrc>/Hoxa13<tm1.1Mrc> PMID:12783783
- Pcsk5 (proprotein convertase subtilisin/kexin type 5): Pcsk5<vcc>/Pcsk5<vcc> PMID:18519639
- Plau (plasminogen activator, urokinase): Plau<tm1Mlg>/Plau<tm1Mlg> PMID:11760891
- Fgfr2 (fibroblast growth factor receptor 2): Fgfr2<tm1.1Dsn>/Fgfr2<tm1.1Dsn> PMID:15234214
- Runx1t1 (RUNX1 translocation partner 1): Runx1t1<tm1Fc>/Runx1t1<tm1Fc> PMID:11463846
- Wnt5a (WNT family member 5A): Wnt5a<tm1Amc>/Wnt5a<tm1Amc> PMID:19577771
- Sall4 (spalt like transcription factor 4): Sall4<tm1Ryn>/Sall4<+> PMID:16790473; Sall4<tm2Ryn>/Sall4<+> PMID:16790473; Sall4<tm1Yam>/Sall4<+> PMID:19476507
- Raph1 (Ras association (RalGDS/AF-6) and pleckstrin homology domains 1): Raph1<tm1.2Fbg>/Raph1<tm1.2Fbg> PMID:27045955
- Tle4 (transducin-like enhancer of split 4): Tle4<em1(IMPC)Mbp>/Tle4<em1(IMPC)Mbp>
- Chtop (chromatin target of PRMT1): Chtop<tm1a(EUCOMM)Wtsi>/Chtop<tm1a(EUCOMM)Wtsi>
- Gdf11 (growth differentiation factor 11): Gdf11<tm1Sjl>/Gdf11<tm1Sjl> PMID:18519639
- Plg (plasminogen): Plg<tm1Jld>/Plg<tm1Jld> PMID:9473227; Plg<tm1Jld>/Plg<tm1Jld> PMID:8929539; Plg<tm1Dco>/Plg<tm1Dco> PMID:20653841; 1 more
- Trp63 (transformation related protein 63): Trp63<tm2Brd>/Trp63<+> PMID:16107615
- Araf (Araf proto-oncogene, serine/threonine kinase): Araf<tm1Mmc>/Araf<tm1Mmc> PMID:8805280; Araf<tm1Mmc>/Y PMID:8805280
- Tfr2 (transferrin receptor 2): Tfr2<em1(IMPC)Rbrc>/Tfr2<em1(IMPC)Rbrc>
- Kcnn4 (potassium intermediate/small conductance calcium-activated channel, subfamily N, member 4): Kcnn4<em1(IMPC)Ccpcz>/Kcnn4<em1(IMPC)Ccpcz>
- Hoxd (homeobox D cluster): Hoxd<tm17Ddu>/Hoxd<tm17Ddu> PMID:9659925

Further genes annotated to more specific terms (28):
Frem1, Abl1, Gt(ROSA)26Sor, Nfil3, Il2, Ltbp4, Agr2, Il10, Muc2, Gnai2, Rit1, Hoxd13, Loxl1, Fgf10, Mgat2, Rad23b, Smad3, Axin1, Slc26a3, Apc, Efemp1, Ahr, Il6st, Jak3, Mark2,
Krt8, Errfi1, Tcra
